PD228835
Homo sapiens, Probes & Drugs

Targets (5):
- MAPK1 (mitogen-activated protein kinase 1): biochemical pActivity 5.4
- HCRTR1 (hypocretin receptor 1): cellular pActivity 5.19
- TSHR (thyroid stimulating hormone receptor): biochemical pActivity 4.8
- RORC (RAR related orphan receptor C): biochemical pActivity 4.95
- L3MBTL1 (L3MBTL histone methyl-lysine binding protein 1): biochemical pActivity 4.45
